Organism: Homo sapiens
Source: ChEA3 tissue library, adipose
Content: genes co-expressed with the factor in samples of this tissue

Co-expressed genes (300):
H4C16, TRMT44, TMC5, MYO10, H2BC8, CDC5L, C12orf57, NOP56, RP11-154D6.2, NFATC2IP, H4C14, SPPL2B, WBP1, GNL3, NOP58, HES7, CTC1, H2BC21, EIF4A2, TXNDC16, HS3ST1, COX7C, PAQR5, ADCY9, AC004386.4,
CCNL1, COG8, SIAE, RPL13, CYTH2, HINT3, UBAP2, RACK1, RPL6P27, ING1, MAPK9, PPBP, TAF1D, SCAND3, DNM1P46, RP11-111M22.2, SLC4A1, ZNF75A, CH17-385C13.2, SLC31A2, H3C15, H3C14, OR5H5P, MRPL57P1, RP11-407A16.8,
AC007136.1, RP11-666A1.7, RP11-196D18.2, ARL2BPP8, KRTAP21-3, CDY1B, DEFB133, USP9YP34, SQSTM1P1, LSM1P2, RP11-365P13.6, RP11-539E17.3, RP11-281H11.2, AC087499.8, PRELID3BP2, ROBO2P1, YRDCP3, IGKV2-23, RP11-293G6__B.8, RP3-377O6.2, RP11-24P24.1, RP11-289I10.3, RP11-309H21.4, RP13-146A14.1, RP1-202I21.3,
OOSP1P1, AC010141.1, RP11-450H5.4, CTC-461H2.3, CDY2B, AC137527.2, RPS28P8, FAM197Y1P, OR1M4P, RP11-82O2.2, DLGAP5P1, RP11-643A5.1, RP13-359K18.1, RP11-1J4.1, C2orf69P4, NENFP3, RP13-577H12.3, RP11-134N8.2, RP11-45H22.2, CTD-2526L21.2, AC053503.2, RP11-161P17.2, RP4-608O15.4, RP11-421E17.4, RP11-484M3.5,
RP11-521D12.4, AARS1P1, ABC8-43014700C16.1, AC005042.1, AC006335.10, AC006499.9, AC007322.3, AC007322.5, AC007742.3, AC008622.1, AC009121.1, LINC03052, AC010086.5, AC010141.8, AC010154.2, AC010518.3, AC011380.1, AC012363.1, AC016734.1, AC017019.1, AC018902.1, AC022210.1, AC026449.1, AC055866.1, AC063956.1,
AC063956.2, AC069157.1, AC069499.1, AC073130.2, AC087651.1, AC091304.1, AC097463.2, AC098784.1, AC104581.1, AC105009.1, AC126407.1, AC127391.3, AF196972.10, AL049872.1, AL133475.1, AL135842.1, AL138751.1, AL158839.1, AL162426.1, AL356135.1, AP000350.7, AP001506.1, AP001888.1, BTG4P1, CDY12P,
CDY13P, CDY15P, CDY19P, CDY8P, CH17-184J24.2, CH17-184J24.3, CH17-184J24.4, CH17-184J24.5, CH17-220P3.1, CH17-220P3.2, CH17-220P3.3, CH17-223I5.1, CH17-223I5.7, CLUHP2, COX6CP8, CR759815.1, CR847794.1, CT476828.1, CT476828.10, CT476828.12, CT476828.13, CT476828.14, CT476828.15, CT476828.16, CT476828.17,
CT476828.18, CT476828.19, CT476828.2, CT476828.23, CT476828.24, CT476828.25, CT476828.3, CT476828.4, CT476828.6, CT476828.7, CT476828.8, CT476828.9, CT47A10, CT47A2, CT47A3, CT47A4, CT47A5, CT47A6, CT47A8, CT47A9, CTA-125H2.3, CTD-2031P19.4, CTD-2057D4.2, CTD-2194M22.1, CTD-2230M5.1,
CTD-2526A2.6, CTD-3216D2.4, CU104787.1, DASS-23B5.2, DAZ3, DEFB105B, DEFB106B, DEFB113, DEFB117, DNAJC19P3, DNM1P30, DUX4L10, DUX4L11, DUX4L12, DUX4L14, DUX4L15, DUX4L21, DBET, FABP5P13, FCF1P9, GNG5P1, GS1-309P15.3, GU182338.2, GU182343.7, GU182353.5,
GU182354.3, GU182354.5, GU182355.5, GU182358.3, GU182360.3, HLA-N, HSFY6P, HSFY7P, HSFY8P, IGHD1-1, IGHD1-14, IGHD1-20, IGHD1-26, IGHD1-7, IGHD1OR15-1A, IGHD1OR15-1B, IGHD2-21, IGHD2OR15-2A, IGHD2OR15-2B, IGHD3-16, IGHD3-22, IGHD4-11, IGHD4-17, IGHD4-23, IGHD4-4,
IGHD4OR15-4A, IGHD4OR15-4B, IGHD5-12, IGHD5-18, IGHD5-24, IGHD5-5, IGHD5OR15-5A, IGHD5OR15-5B, IGHD6-13, IGHD6-19, IGHD6-25, IGHD6-6, IGHD7-27, IGHV1OR16-2, IGHVII-1-1, IGHVII-15-1, IGHVII-26-2, IGHVII-46-1, IGHVII-49-1, IGHVII-53-1, IGHVII-62-1, IGHVII-65-1, IGHVII-67-1, IGHVIII-22-2, IGHVIII-25-1,
IGHVIII-26-1, IGHVIII-47-1, IGHVIII-5-1, IGHVIII-5-2, IGHVIII-67-2, IGHVIII-82, IGHVIV-44-1, IGKV1-22, IGKV1-35, IGKV2-19, IGKV2-38, IGKV2D-19, IGKV2D-36, IGKV3-34, IGLV3-30, IGLV3-31, IGLVI-42, IGLVIV-66-1, IGLVVI-22-1, KB-1582A10.2, KRT18P53, KRTAP19-10P, KRTAP19-11P, KRTAP19-9P, KRTAP20-4

Transcription factor: PLAG1 (PLAG1 zinc finger)
